Transcription factor: ZNF775 (zinc finger protein 775)
Species: Homo sapiens
Database: ChEA3 tissue library, ovary
Content: genes co-expressed with the factor in samples of this tissue

Co-expressed genes (300):
CCDC154, ATRIP, WFIKKN1, CDH22, MTND1P11, CICP11, ASS1P1, ABCA17P, AC018442.1, MED28P8, AMELX, SLC25A5P5, RP6-218J18.2, KRTAP10-13P, RP11-747H12.1, RP11-397E7.4, RP11-97N10.1, RP5-964H19.2, SUMO2P17, SLC1A7, MTND4LP10, OR51H2P, RP5-901A4.5, RP11-1109M24.15, OR51F5P,
RP11-510M2.4, RP11-565H13.3, IFNL4, LGALS7, CH507-254M2.4, RP11-296P7.4, KRT8P23, CICP20, RP11-560A7.1, SH2D7, YBX1P7, BTN1A1, PTCRA, CTD-2258A20.3, EXOGP1, BEND3P2, Z95704.3, RP11-419M24.5, ATG2A, C6orf47, ZNF724, SOX10, SLC49A3, MYL10, EEF1DP5,
RP11-549A6.1, RP11-807H22.5, OR2A12, HARS1, WDR81, GARIN5B, ARL2BPP1, CLRN2, RP11-677O4.4, OR51I1, OR8H1, FIG4, CRYAA, SLC22A8, AC006509.4, GALNTL6, OSCAR, IRX1, THBD, P2RX6, ATP2B3, RP11-794P6.2, OR7E8P, RP11-140K17.2, OR10R3P,
SRCIN1, FAM90A10, KSR2, USP16, CALR4P, PSTPIP1, RFPL3S, MTCO1P51, MAMLD1, MARK2P6, BRWD1P3, CNGA4, TSNARE1, EPHA1, RP11-333A23.2, SPATA31A7, RP11-420H19.1, SPHK1, GNB5, TEDDM1, RP3-497J21.1, DRG1, SLC5A5, FAM27E3, PLEKHG7,
RAB44, ADCY10P1, KRTAP5-9, BX842568.1, DUX4L27, RP1-4G17.5, EEF1A1P34, RP11-355I22.8, CHCHD2P9, RP11-995C19.2, PCDHA11, PPP1R21, AC002984.2, CNGA1, TUBBP8, SEPTIN4, IGKV1D-17, ZBTB14, USP17L23, MYO5BP3, WFDC10B, OR52I1, SMIM19, AC092570.4, RP11-241I20.1,
CTD-2033A16.2, HDAC6, RREB1, FCN1, DUSP8P1, HHIPL2, SAXO4, CTB-95D12.1, CTB-88F18.2, LYL1, SLC35G3, BCORL1, OR7E29P, PRRG2, RP11-927P21.7, RP11-798G7.4, MTND3P2, ZFYVE21, RP11-546B8.1, KEL, TRIL, TRBV7-3, FKBP4P2, CTD-2521M24.10, RP11-368J22.2,
TPPP, GRIK5, RP11-49K24.9, INTS5, AGAP13P, AC104389.31, RP1-128M12.3, SEC11A, RP11-196G11.1, RYR1, ZBED8, TNK1, WDR4, CH507-236L23.2, CH507-338C24.2, KRT78, CBX3P4, PLEKHA7, CTD-2554C21.1, CSPG4P10, ZNF890P, LPIN3, PDE10A, SPDYE20P, DNM1P46,
RP11-385D13.1, TNS2, LONRF2P1, POU4F3, FBXW8, CHIC2, AC008265.2, RP11-475E11.2, DUSP8P2, RP11-516A11.1, PKNOX2, IGSF9, UBXN11, FBXL9P, TAS1R3, CEP72, CLCN3, RP11-343H5.4, RP11-1023L17.1, DNHD1, GGTLC1, C20orf204, SACK1E, OR2A5, CHCHD2P7,
SPATA31B1P, KRT26, PGAP3, RPL7AP33, OR8R1P, SIGLEC1, LTA, CFAP410, TNPO1P2, FXYD1, TMCO1, GRAMD4P8, SNX21, U51561.1, RP11-956A19.1, NPIPB4, FAM90A16, YRDC, FAM90A9, FAM90A18, FAM90A19, FAM90A14, CROCC, FAM90A8, KIF21B,
FAM90A5, FAM90A3, DNAAF8, ZNF786, CIMAP1A, AP000705.6, ROR2, LRRC24, FKBP4P8, GPR17, NHERF4, RP4-728D4.3, ERICH6B, FA2H, MFSD6L, NISCH, TOP3BP1, TCEANC, ZNF101P1, VASH2, FAM90A4P, RP11-164C12.1, MMP28, PRKD2, RPS11P1,
PKD1P5, RANGAP1, SH2B1, AC011043.2, AC011841.1, USP17L18, ZNF320, TAFA1, NFATC4, ATP13A1, C1QTNF5, ANAPC7, RASA4DP, GPR173, C16orf96, BEND3, GRM2, FAM8A6P, RP11-80H18.3, RP5-1041C10.3, IKBKG, ARPP21, PGAM1P3, IRGM, DIS3L2,
HLA-V, RP11-753G20.2, EPN2, ZFYVE19, ZNF503, ANGEL1, TBC1D29P, CCDC140, KCNN3, TMEM94, ARVCF, HMGA2, OR5P1P, H4C9, BCAM, MDGA1, RP4-614O4.11, STAT5B, RP11-328C8.2, DENND2B, ZBTB47, MTND4P4, PGA3, PKD1P1, KCNG4
